Organism: Homo sapiens
Source: Harmonizome dataset GO Molecular Function Annotations 2025
Set type: molecular function
Association: gene-molecular function associations from curated gene annotations
Measurement: association by literature curation

Genes (67):
KDM7A, DPPA3, TRIM24, CXXC1, MSH6, CBX6, TDRD3, PWWP2A, SPIN3, FMR1, JMJD7, PHF1, ING5, MORC4, ATRX, UHRF1, CDY1, ZZEF1, SETD5, MBTD1, LRWD1, BPTF, PHF13, MORC3, CHD1,
CBX1, MTF2, ZCWPW1, ZZZ3, CBX2, SGF29, SPIN2B, SPIN2A, HDGFL2, GLYR1, ZCWPW2, KDM8, WDR5, SPIN4, L3MBTL1, PHF19, PHF2, RRP8, TP53BP1, CBX5, SPNS1, RAG2, CBX8, PHF8, MPHOSPH8,
L3MBTL2, KMT2E, CDYL, CHD8, NCAPG2, MSL3, PHF20L1, ZMYND11, ZMYND8, ING4, ING1, ING3, CBX3, NCAPD3, L3MBTL3, PYGO1, SUZ12

Gene set: methylation-dependent protein binding
Link: http://amigo.geneontology.org/amigo/term/GO:0140034
